Disease: villous adenoma
Species: Homo sapiens
Database: Alliance of Genome Resources disease annotations
Description: An adenoma that is located in the colon and other places in the gastrointestinal tract and sometimes in other parts of the body.
Identifier: DOID:0050869
Synonyms: villous adenomas
Parent terms: is a adenoma
Evidence codes: IAGP association of genotype and phenotype

Associated genes (1):
- RNF43 (ring finger protein 43): implicated, IAGP PMID:24512911
